Regulator: ASCL2 (achaete-scute family bHLH transcription factor 2)
Species: Homo sapiens
Database: RegNetwork

Targets (3):
CALM2, CALM1, CALM3
